SCH-1473759
Homo sapiens, Probes & Drugs

Targets (6):
- FLT3 (fms related receptor tyrosine kinase 3): biochemical pActivity 8.3
- AURKB (aurora kinase B): cellular pActivity 7.6
- IRAK4 (interleukin 1 receptor associated kinase 4): biochemical pActivity 8.1
- RPS6KA3 (ribosomal protein S6 kinase A3): biochemical pActivity 6.75
- CHEK1 (checkpoint kinase 1): biochemical pActivity 7.89
- EPHB4 (EPH receptor B4): biochemical pActivity 7.0
